Organism: Mus musculus
Source: Gene Ontology annotations
Aspect: molecular function
Evidence codes: EXP inferred from experiment; IBA biological aspect of ancestor; IDA direct assay; IEA electronic annotation; ISO sequence orthology; ISS sequence or structural similarity

Genes annotated directly (4):
- Txn2 (thioredoxin 2): contributes to, ISO
- Msrb2 (methionine sulfoxide reductase B2): enables, IDA PMID:14699060; IDA PMID:23911929; IEA; IBA
- Msrb1 (methionine sulfoxide reductase B1): enables, EXP PMID:11929995; IDA PMID:14699060; IDA PMID:20634897; IDA PMID:23911929; 2 more
- Msrb3 (methionine sulfoxide reductase B3): enables, IEA; IBA; ISO; ISS PMID:14699060

GO term: peptide-methionine (R)-S-oxide reductase activity
Catalysis of the reaction: L-methionyl-[protein] + [thioredoxin]-disulfide + H2O = L-methionyl-(R)-S-oxide-[protein] + [thioredoxin]-dithiol.
Identifier: GO:0033743
Synonyms: protein-methionine-R-oxide reductase activity
Parent terms: is a oxidoreductase activity, acting on a sulfur group of donors, disulfide as acceptor; is a catalytic activity, acting on a protein
